Factor: CDK9 (cyclin dependent kinase 9) (part 9 of 10)
Species: Homo sapiens
Database: GTRD 20.06
Method: at least one ChIP-seq meta-cluster of the factor in the promoter, -1000 to +100 bp from the transcription start site

Bound genes, continued:
ENSG00000228982, LINC02728, ENSG00000270856, CATSPERH, GPAA1, ENSG00000215067, OOEP-AS1, SPRTN, GBP2, BCS1L, RNF222, ARHGEF25, ZNF765, DNAAF19, LINC00880, ENSG00000234282, PRTFDC1, TRGVB, ATAT1, MOSPD2, ENSG00000261459, LGALS3, TNFRSF25, AF111167.1, MTAP,
ENSG00000237637, ABHD18, RAPGEF2, AC006116.9, NOC4L, MTF1, SHQ1, PICART1, CA10, TLK1, LINC01634, AC005785.1, AL596188.1, FIMP1, MIR31HG, LARP1B, CELF2, H2BC10, TUBGCP2, ADAM10, CXCL16, DAB2, AP000944.1, CCP110, ENSG00000255663,
ENSG00000242759, PLK5, PHF10, RPS10-NUDT3, BRME1, CKMT2, ENSG00000279619, POLG-DT, RNU6-826P, SHTN1, B3GNT5, ENSG00000235084, LINC02981, ZNF653, RSBN1L, AL158835.2, CLDN19, OOEP, MIR4466, KCTD16, SPOCK3, ZNF550, MST1R, HOXA4, ENSG00000229497,
PPOX, AL031985.3, ZDHHC5, AP000808.1, TCEA1, VMA12, SLC39A4, GLTC1, LINC02159, BABAM1, RNU6-391P, GOSR1, IGLV8-61, ENSG00000276556, ENSG00000246596, FOXK2, ZNF496, ZMAT2, SEC24A, CFAP410, ZNF833P, CCDC28B, ENSG00000223799, OTUD7B, ENSG00000255726,
SDK1, ENSG00000279450, RNF157, FGF22, ENSG00000232963, AC069185.1, DNHD1, EAPP, ADGRA3P1, ENSG00000250061, MEN1, STAG3L4, AC005394.1, ENSG00000239985, CNOT4P1, ENSG00000248587, ENSG00000226773, ENSG00000270814, ABCD4, GPR141, PTK2B, NR3C1, PTRH2, PIN1, AC009292.2,
ADCK1, KIF18A, CEROX1, AC016831.5, CD79B, ANGPTL6, DUSP13B, SCN4B, GABPA, MAP3K4, ZFR, SLC25A23, SACK1A, IGF2BP3, NEFL, STRADA, POLR2J, RBMXL1, TIPE1, CLMN, MARCHF6, ADGRE1, LINS1, MMP23A, DIS3L,
TMTC1, AP003680.1, ENSG00000277764, BIN3, DNAH14, ENSG00000267220, NDUFS5, IQCC, MRPL41, AC233992.1, CPSF4, TIPE3, SNRPC, RAB5B, SRPK2P1, CHD7, ENSG00000230104, ENSG00000228430, FAM86C2P, EIF4ENIF1, OSBPL9, CMTR2, NXN, AC114956.3, ENSG00000279065,
GPAT4, SHH, UNCX, ENSG00000229068, EFNA4, KATNBL1P5, ENSG00000276535, ENSG00000258645, PTGR1, EDEM3, FOXJ3, NDUFB3, SIGLEC17P, CPNE7, POU3F3, LMAN1L, RNU6-1281P, PHB1, FAM86LP, LMAN2L, ROCK1, NCAPH2, LINC00958, LOC105370969, AP003717.1,
UBE2G2, STRA6, ENSG00000224614, CFAP141, ENSG00000226465, MIR6775, SERINC3, ENSG00000271443, SFXN4, GGA1, PRPF40B, BCAS2, FBXW4, GAD1, PPBPP1, ZHX1-C8orf76, DMRT1, IRF2-DT, C2CD5, PTCD3, FKTN-AS1, ENSG00000238048, CCBE1, IGFBPL1, PHIP,
AC016405.2, PRSS30P, CYP39A1, ZNF551, C5orf63, ALG1L10P, ENSG00000258856, ENSG00000274154, SNORD42A, FGFR3P6, MAP7D2, AC023825.2, RAI14, BAZ1A-AS1, WDR87BP, H3C9P, RTBDN-AS1, RPSAP31, YTHDC2, AC010719.1, AC109454.2, HBB, PDCD6, ALDH18A1, SLC34A2,
ENSG00000273046, TMEM140, RPS2P13, AC022509.3, GPR162, SST, PCNX4, OAS1, LINC00463, CPOX, ENSG00000279579, CPTP, CTSO, LRWD1, ACY3, CD101-AS1, SUN2, PCSK6, KRT8P12, ENSG00000237126, LINC01716, SLC38A3, LINC01254, AL121655.1, ENSG00000273658,
TMA7, MYPN, SLC25A5, KLK1, ENSG00000259338, SPECC1, STK24, ENSG00000272663, ZSWIM6, CCHCR1, UICLM, STAT1, SLC44A3, CXCL8, FAM21EP, TPRG1-AS2, ZNF684, AL139099.4, ENSG00000271855, ARG1, LYSMD4, SNORD46, SETDB1, ENSG00000224220, MIR1250,
FOXI2, SWSAP1, KDM5A, LINC01091, PARP3, NRARP, TUBB4A, DOCK6, GART, GZF1, ENSG00000264920, ENSG00000244265, SEC61A1, AC004839.2, F8, OSCAR, LOC124907880, EPGN, RBMX, ZNF585A, MIR4507, AL627171.1, DPY19L2P2, PRSS21, LINC01480,
RLIM, AC006111.3, ZNF366, FAM87A, HROB, ENSG00000228146, TRRAP, LMCD1, AC004156.1, TGM5, ACTG1, PDCD10, SAMD12, CRYZL2P-SEC16B, AC145285.6, PLEKHO1, ENSG00000282840, AP003550.1, HNF4A-AS1, AL133551.1, FBXO22, ARHGAP28, ENSG00000262691, PTHLH, SRPX2,
MRAP2, PCSK7, CD3E, TTC32, SCLY, KRT18P12, UCKL1-AS1, AC104564.2, SEMA3A, ENSG00000218313, ENSG00000246627, UCHL5, PALM, ZNF324, LINC00896, ENSG00000241990, AC004471.1, AC007220.1, FDX2, TSR1, SLK, AF067845.5, ENSG00000263505, GMPPB, HUNK,
AMDHD1, LRP3, SPOCK1, ENSG00000203647, PEX11G, MLC1, AGTR1, SLC52A2, BLM, FAM47E, TMED3, ENSG00000224887, KRT18P42, LYPLAL1, MAMSTR, LOC105373496, ENSG00000245904, NT5C3B, OTUD4, ZRANB2, PELO-AS1, AC093788.1, ENSG00000255909, EPHA1-AS1, AL078581.3,
AKIRIN2, ENSG00000215165, TNKS2, TBXT, ENSG00000254621, EEFSEC, ANKRD42-DT, LSM10, SLC7A8, AC010336.1, CBY3, AL117328.2, CCT8L2, ENSG00000258790, IFT20, XXYLT1-AS1, CCNYL1, AURKA, CHCHD7, ENSG00000260057, TXNDC5, ENSG00000203414, AC005329.3, SLX9, EGR4,
SLC4A8-AS1, ENSG00000280417, ZNF500, ADAMTS1, ENSG00000230161, PCDHGA1, SOX1-OT, ARHGAP18, OSTN-AS1, PI4K2B, IGHG4, CD300LB, TCL1A, SMPD4, RNU6-743P, FAHD1, KIAA0087, RAB27B, GTPBP8, ENSG00000272931, NAPSB, AKAP7, SHISAL1, CFAP52, RAMACL,
ENSG00000230398, MRPL39, MSRB2, ZAP70, RBM27-POU4F3, NUP188, S1PR5, LINC03009, ENSG00000136315, TMED10, CYYR1, ANGEL2, AC118553.1, ZFAND3, SARS2, XPNPEP3, STIP1, ENSG00000275372, RNU4ATAC, UGDH-AS1, LIN52, CDKN2AIP, CORO1A, SLC35D1, RPS6KA2,
CYP2T3P, GLOD4, LOC646665, ENSG00000271714, GBA1LP, FABP5P6, AC105020.5, OS9, HMBOX1, ENSG00000269998, ENSG00000228816, GULP1, DIPK1C, RTBDN, PFN1, SNORD15A, SHISAL2B, CD244, SYCP3, AC103563.2, ENSG00000226233, ENSG00000281760, AC027307.3, ABCC3, FDPS,
ENSG00000233058, MEA1, PSMD3, SF3B6, SPTBN2, ZNF282, ZHX2, ENSG00000280178, MIRLET7I, METTL17, HEY2-AS1, ZNF546, NNMT, ENSG00000230570, AC003991.1, ENSG00000223804, ENSG00000235701, ENSG00000239445, LRIG3, LINC00954, SYT9, MIR8064, ENSG00000250666, CHSY1, RN7SKP187,
POMT2, AC108865.1, AC025165.5, SPAG5, GNE, PPP1R35-AS1, SNX25, MIR5694, ARHGAP30, CALHM1, AL355303.1, HOOK2, PTPRO, FAAP100, JKAMP, DOK1, IQCB1, SDR16C6P, ARFGEF1-DT, ENSG00000259066, GHDC, HMGA2-AS1, SAA1, BNIP3P39, EMC1,
ENSG00000261349, TUFM, GBA2, DAP3, AL132642.1, LAMTOR5, TGFBR1, PLEK, AC012073.1, ZNF280D, RPS6KL1, SPATA2, CDC20-DT, ENSG00000235108, EHHADH, GPATCH2, PARD6G-AS1, MAGI2, IFNG-AS1, TXNDC11, SLC28A2-AS1, LMTK1, IVNS1ABP, EEF1D, TMEM256,
KCNK17, AC244517.11, TMCO6, FAM86JP, ZNF670, PLPBP, NASP, DOHH, LINC00910, WDR1, SCUBE2, ORC4, ENSG00000283299, MYBL1, CD1A, MKNK1, ENSG00000254732, ULK3, STAC2, UPF1, SFT2D1, SAXO1, RSPH4A, CMTR1, SMIM43,
AL390856.1, MRPL20-AS1, ENDOV, PPP3R2, MTHFD1L, TREX1, RNF152, MRPS18A, LOC101928796, TINAGL1, GSTM1, PPL, FXNP2, SP110, LOC93429, MAFK, ENSG00000232161, HLF, LOC124900188, ENSG00000224555, YAE1, NEK1, UBR3, ASNS, LAMA5,
MIR5691, RNU6-1201P, PSMD6-AS1, PSKH2, ENSG00000279143, IGHV3-7, ENSG00000278822, SSU72-AS1, ENSG00000228201, ENSG00000243680, GATA6-AS1, CD58, CFAP43, FAM219A, HSPA5, ENSG00000252011, C12orf75, GPER1, ENSG00000253917, RNU6-189P, RAI1, CDR2, ELAVL4, PILRA, ENSG00000254265,
ENSG00000266891, NFKBID, ENSG00000264289, ZC4H2, KLC4, H2BC3, ENSG00000267648, RABGAP1, TRH, AKIP1, hsa-mir-423, ENSG00000255518, SAXO6, CTTNBP2, TXNDC9, PPP4R4, ENSG00000205018, BEGAIN, KHK, CDK8, CNN3, COL18A1-AS2, NAB1, TYROBP, AC108206.1,
ENSG00000260430, ENSG00000145979, RTL10, ERV3-1, AC083843.2, DZANK1, TFE3, SOX12, LOC100421386, PIK3CD-AS2, IQCN, HHATL, PXN, PTTG1IP, C5AR2, TUB, GSDMD, CAVIN3, KIF17, STYX, SLC39A3, ENSG00000260519, AC091212.1, DNAJB4, AL353732.1,
RNU6-1029P, UBE2W, ENSG00000204060, RPF2, CEP41, ZMIZ1-AS1, RTN4RL1-AS1, FKBP4P6, AC006111.1, FLT3, PPM1B, LOC105375903, ESR1, ENSG00000258446, EPCIP-AS1, BRI3BP, NOS3, CRB3, ZFYVE26, LOC105377134, CSTF3, ENSG00000217447, HMX3, ZNF584, STK40,
MIR4259, LIAT1, ENSG00000246982, PPP1R14C, PIH1D1, MIR219A2HG, LINC02289, XKR9, ATOX1, EGR2, MIR182, GCNT1P3, ARSD, AL591845.1, PRR5, C13orf46, NALCN, RCC1, ENSG00000278977, ENSG00000234142, ENSG00000230866, SNRPA, ENSG00000253695, MRGPRG-AS1, SCUBE1-AS2,
FAM86C1P, NDUFS6, FOXJ2, H2AC11, SAMHD1, PLIN5, MEIOSIN, ENSG00000204121, TYW3, ENSG00000234775, AL137779.1, NUAK2, IGLV5-45, FAM193B, ENSG00000269352, ENSG00000249967, ZNF691-DT, MESD, AC133552.5, AC012508.1, CDC42EP3, PRR4, ENSG00000223725, ENSG00000255595, ENSG00000262903,
HPGD, ENSG00000274760, MRAP, CCL3-AS1, ARHGAP33, GOLPH3, EPHB4, TMEM63A, AP000786.1, MIR181B2, FAM153A, PPP4R3B-DT, GPCPD1, SLC6A12, BCL7A, TASL, CCDC194, SMO, ZNF101, ENSG00000256276, FST, TCF12, ENSG00000259084, ENSG00000233098, IFNGR1,
TARS3, ZNF92, H4C5, LEPR, PYROXD1, LOC101928450, AGBL5, ENSG00000283332, ENSG00000262772, DYRK1A, ILF3-DT, SKIL, ACTN3, MAPKAPK5, ENSG00000244142, AC016751.1, RPS2P1, ENSG00000229161, CCL4, LMX1B, CNPY2, AC074327.1, ENSG00000279497, CKLF-CMTM1, NDUFAF7,
ENSG00000275693, CHERP, ENSG00000273784, ECE2, SLC9C1, NUTM2B-AS1, KRT7, SYCP2, ENSG00000270149, EXD3, MAST4, EMD, ENSG00000268790, ENSG00000279748, SAMD5, TAAR2, LOC101927769, CDK2, SERPINA10, ENSG00000267395, VWA1, AL022328.1, EXT2, GORAB-AS1, AC064805.1,
TMPOP2, ATP13A3, ADAMTS16, IFT70A, WASHC4, SFXN2, AC091133.3, OSBPL5, HDLBP, AC068205.1, NEO1, MYBL2, ENSG00000259161, SNX16, TAF11, AP005901.2, AC048382.6, SLC7A6, AC005920.1, LINC01359, RNA5SP104, NSFL1C, ENSG00000255469, SPOP, ENSG00000264655,
TGS1, AC021534.1, DNM1P46, AC000035.1, AFAP1-AS1, SMIM5, MAMDC2-AS1, IL6RP1, FAM25G, NUDT18, NALF2, UAP1L1, AC110769.2, NEK5, CCDC93, DCTN3, NHERF2, TMEM221, MIR6499, RAET1E, PPFIBP2, YJU2B, AC011815.2, FOXD3-AS1, MPP2,
NDUFB5, ENAH, CCR6, SH3TC2, ENSG00000272104, TUBA4A, ENSG00000261239, CENPC, PTOV1, ENSG00000232063, KCNIP3, WDR5B, MDH2, ZNF600, CD68, ZCWPW1, ENSG00000228986, PIGZ, IMMTP1, FFAR2, SIGLEC6, AC131971.1, ENSG00000232725, UBFD1, ENSG00000223791,
ENSG00000223803, ENSG00000257954, ABHD8, ENSG00000224723, UBALD1, ZSCAN1, URM1, TIMP2, ESPN, FLNC-AS1, CCDC149, ANKUB1, C4orf36, TMEM14B-DT, AL161937.1, ADA2, AP000892.1, EMC8, AADACL2, EPC2, ENSG00000180015, GAS6, KIDINS220, PLEKHG6, MALRD1,
ENSG00000229334, DUT-AS1, EML5, ZNF705A, ENSG00000231123, SCNN1B, NPAT, ZNF860, AC010761.2, RPL5, LRPAP1, SAMD9, HS3ST1, SNORD43, CNOT6, ENSG00000271192, IP6K1, AC022211.3, ENSG00000224888, ELAPOR2, ACP5, FCRL3, RNU1-124P, ZFP82, RASD1,
LOC124902752, SNORA40, SNRPD2, EML6, DESI1, ENSG00000255309, GAK, ENSG00000253261, MORN4, AC104063.1, SLC25A48, SERINC5, RGR, HSD17B7P2, CASC9, CCNO-DT, ENSG00000234515, SCN3A, CHEK2P2, PARD3B, COMMD1, ENSG00000186854, CASC16, GPR65, SNRNP48,
HOXA-AS3, ENSG00000258674, RAB4A, ENSG00000279320, AL162171.1, LRRC8E, ATP2A3, IGBP1, AC008494.3, ENSG00000270919, RPS19P2, RPL35AP, RASL10A, CXCL1, DNAJC2, AMT, CR559946.1, PCDH1, H2BC13, ZNF740, ZNF706, AL389885.1, AL356488.2, LOC100131038, NHLRC2,
TUG1, STT3A-AS1, CNTLN, AZI2, NXT1, TMEM235, LINC03052, WDR47, PLEKHA1, FCAMR, CSPG4, ENSG00000228191, LOC100421116, TMEM198, RFFL, RPS15AP11, ENSG00000222438, LINC02193, ENSG00000239969, FAM227A, PCCA, GRM5P1, FAM120B, ENSG00000272865, SLCO4A1-AS1,
CRACR2B, PROKR1, ARPIN, CSRP1-AS1, TBC1D10A, RFX5-AS1, MC4R, ATAD5, ZNF799, ITK, TEKT3, EXPH5, ENSG00000281880, CSF2RA, ENSG00000234685, ENSG00000233509, CSNK2B, TPRG1, NOP53, OXSM, NFYC, TUBB8P4, ACTG1P14, GK, LINC02609,
PPP1R3F, HAPLN1, ENSG00000283251, VWCE, LOC124905170, ENSG00000241622, RPP14, PLPPR4, TBC1D9B, IFNLR1, ECT2L, LINC01972, GGTA1, ZNF830, SLIT2, ENSG00000223436, PSD4, ENSG00000279498, STC1, LINC01410, FGF14, FAM124B, ABHD13, RIBC1, GLS2,
SLC4A10, NTN1, ZBTB18, SLCO3A1, SEMA6A-AS1, RPSA, IFTAP, WDR44, ENSG00000231822, HSPD1, ENSG00000258384, LINC01018, HNRNPUL1, ENSG00000223401, ENSG00000237008, ENSG00000254935, AC025162.1, PCID2, PYROXD2, DPP3, ENSG00000272679, NXPH1, MARS1, ENSG00000004866, ELF2,
ENSG00000259079, MT-ND4, CEP250, CCDC68, SH2D5, AC022364.1, MIR595, ABCC4, AL139130.1, SH3RF3, CITED4, ENSG00000283355, RAB3D, LINC01315, PLXNB2, ZNF320, DHFR2, CLIP2, MUL1, HAS3, SRRM2-AS1, PCYT2, CNNM1, ASCC1, AC093152.1,
ANKRD20A11P, LOC124900311, PSMC4, ZMPSTE24, SEC14L1, UBXN6, SON, ENSG00000274922, POLH, TRGV7, AC093523.1, FAM186B, LMLN, ATCAY, AMIGO3, MIR4783, POLR1A, BRIP1, FIS1, SPATA16, ZBTB45, ENSG00000246898, SETBP1-DT, ENSG00000237980, HEATR9,
ENSG00000275674, PRMT7, LINC01233, EPHX2, TMEM79, MRGPRF-AS1, ENSG00000237242, ENSG00000272647, SNORA73A, ENSG00000214875, RPL7P12, ENSG00000253100, RGS14, ENSG00000280149, LOC124907890, MIR5700, SARAF, ENSG00000280138, TYRP1, ENSG00000213904, YPEL5, OPRL1, NIM1K, DPP6, CFAP36,
PRPF8, CIAPIN1, PIGO, ENSG00000269304, AC048341.2, EPS15-AS1, SLC71A1, DNAJC3-DT, AC124067.1, ENSG00000227834, ECI1-AS1, ZBTB32, CD63, ENSG00000279495, ENSG00000248925, LNX2, LOC124904769, CPB1, AL353801.1, ENSG00000225066, CYRIB, FAM133A, MT-TP, LRRC14, FBXL4,
LHX2, MLLT3, HSPBP1, FRMPD2, TSPAN7, AC116351.2, IMP3, LZTR1, MRPS10, CIMIP6, ENSG00000270673, MRPL51, AL158071.4, ENSG00000230910, AC027449.1, ARHGEF2, IRX1, SCAT8, JPX, IGHD1-14, DDOST, LOC124906002, PMS2P3, RAB5C, PCK2,
AC117498.1, RRP1B, DNER, CTH, KRTAP10-4, CACNA2D2, PIGV, PTPRH, LMF1, NMU, ENSG00000221857, LOC105377203, ACAT1, GRPEL2, WASF3, OR10AA1P, ENSG00000278404, ENSG00000254670, MIR4690, H2BC2P, ELF4, ETS1-AS1, AL645941.3, ZNF511, CD163L1,
NACC2, AL160408.3, CELF3, TSC22D4, THSD1, SNORA24, ENSG00000280675, LONP2, ZBTB22, GPR62, DDX52, AC109462.2, KNL1, HAUS5-DT, RNF144A, ENSG00000250692, NAA50P2, SNORA26, ENSG00000260188, TNFSF13B, NAGPA, DCAF15, RAB5IF, RNU6-1311P, PDZD9,
METTL25, DCUN1D1, NCAPD3, PLCD3, TBC1D9-AS1, ENSG00000268186, ENSG00000216519, ALKBH3, RPL22L1, H2AC15, MSANTD4, DAB1-AS1, RNVU1-15, DNAJC28, HIPK1, OR10T1P, ENSG00000267827, MORN3, ENSG00000243494, CAGE1, LINC01339, C2, SCN2A, DUSP14, OSER1,
ENSG00000237530, STOM, PSMA4, FREM2, SDS, CDC42EP4, INTS3, ENSG00000259020, AC108025.1, ENSG00000254616, AL158152.2, RNU6-1088P, ENSG00000125385, LCT-AS1, ENSG00000259467, SEC31A, OSBP, AIRE, ENSG00000258072, ZBP1, ENSG00000249149, SH3TC1, ZNFX1, ENSG00000267484, SYNDIG1L,
RIPOR3, SCARB2, GLIPR2, CLDN10, ENSG00000236643, ACTR1A, COLGALT1, GLIPR1L2, PITPNA, ENSG00000249031, CMIP, CLBA1, ETF1, ENSG00000269035, PRAF2, NANP, RNU4-2, RAB40B, ENO1P3, ECEL1P2, COX10, AL590787.1, PLPP4, ENSG00000177418, UBA2,
KRT89P, NUDCD1, AL356309.2, DDX3X, TTC23, TSR2, NOL9, ENSG00000276530, LDC1P, AC099786.1, MIR3665, ENSG00000251107, SENP1, ENSG00000271200, PDHX, FIGN, LRCH1, FAR2, TCTN2, LOC100507053, UBE2O, TTC8, ARK2N, ENSG00000275834, LINC02218,
KREMEN1, NUCKS1, GGT5, KRABD5, CTSD, AFDN, NT5C1B, ENSG00000279799, ENSG00000273345, MYBBP1A, FABP3, ZNF385D-AS1, ARHGAP23, ACACB, FOXRED1, MIR1272, LOC110467522, VWC2L, NTAN1, BISPR, DISP3, LOC101927727, ENSG00000283123, BCAM, NSMCE1-DT,
MIPEP, ZNF337-AS1, RIF1, LIN7A, GDPD1, LOC441887, CCDC88B, DNAAF10, ERMARD, ENSG00000223528, GLUD1, KLHDC8A, RPL21P84, ENSG00000276302, AC005618.3, NGFR, KIF14, RGS7, ENSG00000267740, TMEM132B, HYPK, SNHG12, RPS27AP6, MGP, GPR160,
ENSG00000223485, FAM174A-DT, CIAO2B, LINC02683, ANKRD13C-DT, SLCO4C1, ARNT2, NAA30, TRPV5, CASP10, TOP2A, RBMXL2, CREB3L2, ABI3BP, AC005828.3, DMWD, AC090116.1, ENSG00000226142, SIN3A, SZT2, YAP1, ENSG00000229462, CFL1, LILRA1, SCAT2,
CES3, HABP2, ZBTB38, NSMCE4A, LDAH, AEN, FAH, UBE2E1, MFSD1, CHST9, SHMT2, ZC3H12D, RPL6P3, DKC1, PCNT, RIDA, ENSG00000274666, ENSG00000272086, ZNF892, LDLRAP1, CORO1C, L3MBTL2, PCED1B, RN7SL592P, MIR548AJ1,
C1orf56, TOGARAM2, FASTKD3, AL390066.1, PAG1, ABHD17B, ENSG00000250330, CLEC11A, ENSG00000277413, FGD6, AC104002.3, AC100775.1, SORBS2, LYRM4, ENSG00000275944, RPL21P16, CCDC13-AS2, TRDMT1, LOC101928782, WNT9B, CENATAC, YAP1-DT, DYNLT5, MARVELD3, RN7SL288P,
MYG1, RNU6-346P, SNX14, ALG10B, LINC01280, ENSG00000259564, ENSG00000227376, HOMER1, RRP7BP, MFSD11, ENSG00000279956, RPS6P12, LINC02139, MIR3190, ENSG00000225870, ENSG00000255318, DKFZP434A062, LINC00347, EPHA5-AS1, NPM1, CBLB, BNIP2, GTF3C4, H2AC7, FBXO40,
IGFBP7, LRP11, ZNF691, ATP6V1G1, MDFIC, PRKD1, CORT, USP3-AS1, AC078852.2, KRT87P, XBP1, ENSG00000251550, ENSG00000212952, NAT14, SNORD35A, SLC25A18P1, TRIM66, COQ10A, ENSG00000242244, ENSG00000271380, LINC02236, MSN, TTC3, AHCYL1, AC136628.4,
ENSG00000213205, HAUS5, TRIM32, TUBE1, HMGB1, ZNF836, HEMK1, FGF3, LINC01703, FLYWCH2, REX1BD, UTP6, XPNPEP1, AC067852.3, AL157414.1, MIGA1, PPP4R3B, ZNF581, ATP13A4, ENSG00000180105, ODAD4, SREBF2, ENSG00000227014, ENSG00000283208, HIST2H2AA3,
PLIN1, GUCD1, ENSG00000228067, ENSG00000275784, MRPS23, SALL4P4, NSUN7, MIR503, NRBP1, NEURL1B, AP000347.2, CRYBB2P1, ENSG00000223599, CD74, VPS37B, ADAMTS19, JMJD1C, ENSG00000253379, ENSG00000248539, TM2D3, ENSG00000275630, ENSG00000260455, AC011815.1, RASGRF1, TRGJP2,
NT5C2, ENSG00000275948, HOXB13, MIR151B, AL139384.2, SARNP, ZDHHC1, KIF25, LOC729732, ENSG00000255339, PSMD12, LMBRD2, SYNJ1, REEP6, SSH1, EP300-AS1, PSMB1, CCDC171, GPR55, APOM, FKBP14, TSPOAP1, TBPL2, ITGA4, PHF8,
TNFRSF6B, SEL1L3, ITPKB, MRPS25, WNK4, ENSG00000276418, LINC02907, TPO, ENSG00000173366, STIM2, ZNF574, CXCR1, ENSG00000124593, DHRS4L1, RNU6-403P, IL15, MYH14, CWF19L2, TRIM62, PRXL2C, SF3B1, CYB5R2, ZNF74, AC091271.1, ENSG00000258665,
MED27, COPS7A, VSIG2, DYM-AS1, WASF2, ENSG00000235888, AMPH, RAB4A-AS1, PTMS, RASSF10, UMPS, PODNL1, CKS2, AC012368.1, RNPEP, TRBV5-1, DDX4, CCDC71, BCDIN3D-AS1, NEURL3, GNAZ, SNORA14B, AP003068.1, AC007780.1, CKAP2,
AL365295.1, ENSG00000274225, SLC35A4, N4BP2L2, RNU6-643P, SUMF2, GXYLT2, SDAD1P1, WFDC2, ZPBP, ZNF384, ENSG00000279572, ENSG00000273571, ENSG00000230091, AL359258.2, ENSG00000267764, MAP3K9-DT, VIPAS39, ENSG00000235617, ITFG1, FAM167A-AS1, CD300E, ZNF341-AS1, AC011518.1, MBP,
IRF2BP1, FIP1L1, RNF125, TNNI3, THAP12P8, SNTG2-AS1, SLC22A5, ENSG00000234026, MRPL37, LINC01342, TEX52, OLFML2A, ENSG00000231466, RAP1GDS1, ENSG00000180385, CTB-30L5.1, LAT2, ZDHHC16, RPS2P50, PCDHGA7, ENSG00000230021, SNX29, RACGAP1, TMEM181, TMEM244,
ZNF652-AS1, HNRNPA2B1, ATG10, KCTD9, KLHL7, AC021422.1, RPSAP74, LOC100289479, MHENCR, ZNF808, IGFBP2, U47924.2, PTEN, ENSG00000263709, ENSG00000224647, ENSG00000229716, ZNF767P, RPL7, TP53INP1, ENSG00000256108, HPSE2, NLRP11, SEC61G-DT, HTR1A, MIR9-3HG,
EIF2B2, AC067930.1, ENSG00000264431, ENSG00000257193, CMTM2, LINC01605, HCG25, BRD2, ENSG00000248337, OTX1, PKMYT1, CDC42SE1, USH1C, AC136475.5, ENSG00000231169, BKGD, IFITM1, C17orf113, GRIK4, HACL2, AP000757.2, MKS1, ENSG00000182057, KIFC3, IFITM2,
INHBA, ZNF304, HSPA2, AL356019.1, GOT2P7, PDK1, ENSG00000269028, CTPS1, RPS11, DLGAP1-AS3, ENSG00000230216, MRPL52, LRRC3, CLK1, ZP1, OR8X1P, C10orf53, NTNG2, ENSG00000269145, GUCY1B1, SNTG2, LMO1, CBLIF, NGEF, VPS13B-DT,
OVOS2P, ENSG00000249085, MSANTD2, ENSG00000204188, ENSG00000244561, ENSG00000254013, RPS6KA6, ENSG00000236636, MFF, MIR3127, S100A13, SEPTIN9, AC123768.2, ORMDL1, ANKRD44, CELA2A, APOLD1, MIR1284, TBX18, ZNF350-AS1, G6PC3, POP1, BRWD3, LOC100129844, CCDC74A,
ENSG00000283201, NUFIP1, AC016526.4, RPS6, ZFP30, ENSG00000253320, PBK, SLC35A2, DLK2, COL4A5, RNU4-75P, OXGR1, PSPH, AP1S3, ENSG00000259144, ADNP-AS1, SIPA1, PRH1-PRR4, CFAP53, LINC03065, GBP3, OLFML3, ENSG00000233656, AC002401.3, CENPM,
MRPL12, ADM2, MTFMT, FAXC, UBA6-DT, ENSG00000248493, INTS9, NKD1, TEX264, CHST10, KNCN, KMT5AP3, SLC22A23, SLC9A8, ENSG00000279880, AC008734.2, ENSG00000230185, LNCMB1, DDC, PIGH, RAB37, SNORD41, LINC01305, ENSG00000223878, GSTM5,
ENSG00000234784, DOP1B, POLR3D, RPS17, ATG4D, ANKEF1, ENSG00000235083, DHX16, KHDC4, ENSG00000237797, PTPRG, ZNF44, CFAP300, RERE, RNA5SP358, AP001266.1, HECTD2, GFUS, NOTCH1, ENSG00000219951, AP001172.2, OSGEPL1-AS1, ODR4, MYOD1, CREB3,
TRUB1, ENSG00000213362, PKD1P6-NPIPP1, AC100835.1, GRK1, C1orf105, ZNF436, PRELID3BP5, RNU4-47P, ACE, ENSG00000234509, WDCP, THBS4-AS1, IDNK, NDUFAB1, CTBS, CD151, IDE, WDR5, LOC105370777, RPL22P19, STBD1, KIRREL2, AC090618.1, ENSG00000260007,
ZNF525, RNF25, ENSG00000263370, SPMIP5, AC034114.2, SNORD32A, ENSG00000269095, ENSG00000260410, CDC5L, AC074183.1, EXOC5P1, MIR5188, SAP30-DT, CADM1, TTLL11, CASC11, TTC14, UTS2B, MIR137HG, ENSG00000224162, SF1, ARPC4, CHMP3, C9, MTOR,
ENSG00000255292, TPRN, LINC00323, ENSG00000279035, RUNDC1, STING1, LDHAL6B, ABCB1, VWA8, GML, AL157813.1, ATXN7L3B, DDB2, HSD11B1, PLA2G2C, CEBPZ, SLC12A3, LINC03040, LHFPL4, RNA5SP174, AGBL3, THAP7, AL353771.1, C1orf210, IPMK,
BRWD1, B4GALT2, ZNF528-AS1, ENSG00000237074, MAGI1-IT1, DDIT4, RFC4, ENSG00000224110, GPAM, EFCAB6-DT, SRSF7, ATP10D, C1D, OPA1, C9orf47, MIR5189, HDAC11, AC068724.1, AC020551.1, ATP2A2, RPLP0P10, SLC10A3, HIST1H3C, LOC100420385, ZNF621,
MTUS2, NDUFS2, TMEM114, Z99758.1, PPP2R5D, GDF15, RNU4-80P, MADCAM1, CCSAP, ENSG00000228393, ENSG00000235813, ENSG00000214900, SH3BGRL3, ENSG00000226507, PHACTR1, MIR127, ENSG00000267321, NPIPB2, LCLAT1, AL122008.1, LDB1, LRRC23, PPP1R1A, SPRYD4, STEAP2-AS1,
ENSG00000259003, ING1, PPP1R3C, ATP5F1D, ENSG00000234008, LOC105370532, HNRNPA0, MIR4424, MIR4492, TPPP, PCBP1, AP001062.3, TMPO, GTF2H5, TMEM186, PIAS1, MUCL3, ENSG00000267881, ZDHHC9, NFKBIL1, MIR4729, GPSM1, AP001266.2, JMJD7, LCMT2,
FAT3, KATNIP, ENSG00000272523, FAM131B, ENSG00000239809, RPS14P1, WDR93, ASAP1-IT2, EXO5, MAP4K1, SNORD18B, COG1, ENSG00000258570, GEMIN7, YRDC, ENSG00000213724, ENSG00000254722, SCAF1, ENSG00000215006, CENPS-CORT, CRIP3, CAMK2D, LOC105371062, RRAGC-DT, CRLF1,
CCDC170, ZNF484, ANKRD27, LINC02716, AAAS, IL12B, ADAM29, AC098649.1, ENSG00000269242, RBM19, MIR4752, STK4, ENSG00000256073, GRIN2D, ENSG00000224040, RYR1, ENSG00000255300, RP2, SPACA4, TRAJ21, ENSG00000261608, ENSG00000233850, TEMN3-AS1, ENSG00000263809, TTC12,
ENSG00000261226, SDAD1, EEIG1, CA4, ENKUR, TRMT6, CNTROB, AC104836.1, KDSR-DT, RHCG, NEIL2, ENSG00000278708, CENPU, MCFD2, ENSG00000137843, KIF13A, LTF, PLSCR4, PRSS12, DOLPP1, ENSG00000166984, COL12A1, AC123786.1, FER, ZNF185,
RHBDD3, CD81, RNASEH2C, RAB11B, FAM43A, HPS4, AC011352.1, PPIL4, AC098828.2, AL360012.1, SYNE2, LGALSL, VPS36, LMNB2, RASA2, FAM66B, LINC02950, TMTC4, AC010976.1, MIR4715, ENSG00000270593, AP001189.5, RNF213, FOCAD-AS1, ELP6,
ENSG00000282907, ENSG00000231808, RN7SL98P, PPIAP68, SLC4A2, ERCC6L2-AS1, KBTBD8, PDE4D, SALL4, PRR12, STXBP5-AS1, ENSG00000215483, ENSG00000267375, GBP1P1, RPL17P2, AP001046.1, PSMA3, HCFC1, ACTL10, EXOC6, ENSG00000236352, ENSG00000249673, RNF180, SMG1P1, ZDHHC18,
TDG, SIMC1, RSRP1, R3HDM2-DT, ACTR10, ACO1, CHI3L1, NRIP3, AL136309.4, KIR3DL3, ENSG00000261072, CASP4LP, LINC02324, KCNAB1, LINC01229, UNC5CL, RBM22, LRRN4CL, ENSG00000266913, NOVA2, MOCOS, LRP2BP, AC009630.3, SLC29A4, ANK1,
LOC100421165, TMCC1, TEX2, GCAWKR, NEURL2, EIF3L, PCDHGB7, SOS1, ENSG00000270330, KLC2, RPL26, ERF, LSM11, TXLNGY, MTMR1, SHROOM1, ZNF529, ENSG00000250622, ALDH1A3-AS1, ENSG00000259657, ENSG00000228350, SLC30A6P1, MAP2K5-DT, BRD7, AC021016.2,
RPS10, MOCS1, NACAP6, RNU6-944P, LINC00466, PVT1, DNAJA1, UBP1, BRD7P5, RB1CC1, ENSG00000260285, DUSP15, GARIN2, STAC, ADIPOR2, ENSG00000224334, CYP3A7, RNA5SP300, TTLL9, RBBP9, FMO4, LOC105374235, TTLL7, DCTD, NUBPL,
WHAMM, SIGIRR, RNASEL, AL132801.1, KIAA0753, CIRBP, RPS15P1, HMGB3, ENSG00000279144, LINC02733, CLIP1, TRAPPC13, RASAL2, ENSG00000235266, ENSG00000227508, AC024610.2, MRPS14, ENSG00000229007, TRIM47, ENSG00000278020, RAB25, ERCC6L2, TSNAX-DISC1, ELAC1, ENSG00000280850,
RN7SL734P, ALDH5A1, ZNF107, LGALS14, CLCN4, KNDC1, DESI2, ENSG00000279123, LRRC37A6P, OPCML, DNTTIP2, SCG3, KRT23, AL358334.3, EVX1-AS, FZD2, TP53BP1, ENSG00000236165, MIS18A, MIATNB, COL4A3, PRELID1, AC027307.1, ENSG00000197536, ENSG00000261442,
RC3H1-DT, IGHG1, TBC1D3P5, RPL37P10, RN7SL749P, NALF1, IKZF1, SZRD1, ZNF169, AC244517.9, HYLS1, ENSG00000230154, DHX30, GAS1, BBS1, ENSG00000265008, ENSG00000279515, ENSG00000239828, SUMO2P13, NDUFB1, ENSG00000214283, PAX9, MAIP1, AC093702.1, LINC01993,
COL24A1, LINC02273, PSD2-AS1, IFT172, EIF3F, OXR1, ENSG00000280968, HDHD2, KTN1-AS1, ENSG00000255835, CTBP2, AC010634.1, LOC105371899, ERP44, TMX2, ENSG00000252804, AASS, SETSIP, YPEL3-DT, CLCN3, GCFC2, RBM14, SKA1, NFYA, FRMD4B,
SGPP2, APOBEC4, NPY4R, ENSG00000237166, ENSG00000186152, SLC12A2-DT, RN7SL784P, AC134312.6, EIF4G1, ENSG00000250979, NPY, ENSG00000229421, LINC02099, FH, ENSG00000230658, UFSP2, NBPF11, AL136181.1, TRAV3, SLCO2A1, AC135371.1, TENT5A, SNX4, HMGN2, MED25,
SLC61A1, UVSSA, LRR1, RAB8B, RPS6KA2-IT1, AL022310.1, ENSG00000274322, ACAD9, ZBTB7A, SLC35E3, MEF2A, SNX15, LINC02068, FGF13-AS1, AQP7, TMEM59, ENSG00000257303, ANKRD13C, OSGEPL1, TMEM109-DT, MMP25, ITLN2, LINC02899, ENSG00000200198, ENSG00000123009,
DAPK3, MED11, PKIG, PAX8-AS1, ENSG00000260338, DTX2P1-UPK3BP1-PMS2P11, AL157700.1, IL26, UBAP1, SEPTIN5, PADI3, SH3BP5L, AC106028.4, CD82, CDK5R1, PLK2, ZNF749, TXNRD1, MEG3, AC097724.1, TMEM50B, ENSG00000276116, IFNAR1, MIR1262, PFKL,
IGLV1-44, GXYLT1P6, DAZAP1, ENSG00000275515, ENSG00000260082, FTO, ENSG00000228121, ENSG00000235189, SH3GL2, ENSG00000267750, EXOSC10, ATP6V0B, ENSG00000240163, MMP23B, KPNA3, PIR, KPNB1-DT, GSTT4, AC012306.2, RFC2, YLPM1, COL5A3, GRIN2A, PDZD8, RCE1,
C10orf143, C1orf159, ENSG00000259353, COQ10B, KIAA1217, PCDH7, E2F7, WDR75, ZNF608, MICALL1, RIC1, KIF6, TIFA, AC123912.2, TARM1, AC009097.2, LPP-AS2, FAM174B, ENSG00000225521, SREK1, FGFBP2, ENSG00000233723, FOXB2, CEP85, ENSG00000276609,
LOC101928389, RNGTT, SLAMF1, METTL15, LINC02891, RIPPLY3, CLTB, SLC30A9, PNMA5, PLEKHG5, ZNF121, RPS2P4, SPINK4, RPS20P29, OSTM1, ASAH1, ABHD12, HOGA1, CIBAR2, PM20D2, GMEB2, CHORDC1, RAX, CPT2, ADRA1A
